# Gpcpd1

Organism: Mus musculus
Source: miEAA, miRTarBase mature

microRNAs (12):
mmu-let-7b-5p, mmu-miR-1195, mmu-miR-128-3p, mmu-miR-19b-3p, mmu-miR-301b-3p, mmu-miR-3089-5p, mmu-miR-30e-5p, mmu-miR-3970, mmu-miR-466i-3p, mmu-miR-665-3p, mmu-miR-690, mmu-miR-804
